Monkeypox virus DNA helicase
Homo sapiens, Enrichr library Virus-Host PPI P-HIPSTer 2020

Set type: human proteins that interact, or are predicted to interact, with a virus or viral protein
Resource: http://phipster.org/

Genes (47):
YWHAG, MAGOH, PAICS, CHD5, DDX42, STAT1, DHX30, TTF2, DDX27, SMARCAD1, ELAVL1, DDX3X, ZRANB3, CHD1, DDX21, SMARCAL1, YWHAZ, DDX5, SMARCA4, SMARCA5, SRC, TK1, BTAF1, CHD1L, PDCD4,
CHD4, STAT3, INO80, DHX15, DHX35, ATM, YWHAQ, ARRB2, DDX52, EIF4G3, CHD2, VCP, BRCA1, ERCC6L2, EP400, RAD54B, CHD3, DDX1, YWHAB, DHX9, EIF4A3, GRB2
